Organism: Homo sapiens
Source: GenCC gene-disease validity submissions

Genes (2):
- CRH (corticotropin releasing hormone): limited (autosomal dominant, Ambry Genetics)
- PRIMA1 (proline rich membrane anchor 1): limited (autosomal recessive, PanelApp Australia) PMID:26339676

Disease: frontal lobe epilepsy
Identifier: MONDO:0002612
